EARP complex (GO:1990745)
Homo sapiens, miEAA, GO Annotations indirect mature

microRNAs (183):
hsa-let-7b-5p, hsa-miR-1-3p, hsa-miR-105-5p, hsa-miR-106a-5p, hsa-miR-106b-5p, hsa-miR-122-5p, hsa-miR-1226-3p, hsa-miR-1228-3p, hsa-miR-122b-5p, hsa-miR-1234-3p, hsa-miR-1237-5p, hsa-miR-124-5p, hsa-miR-1245b-3p, hsa-miR-125a-5p, hsa-miR-125b-5p, hsa-miR-1262, hsa-miR-127-5p, hsa-miR-1273h-5p, hsa-miR-1305, hsa-miR-138-2-3p, hsa-miR-142-3p, hsa-miR-145-5p, hsa-miR-149-3p, hsa-miR-150-5p, hsa-miR-17-5p,
hsa-miR-182-5p, hsa-miR-186-3p, hsa-miR-197-5p, hsa-miR-199a-5p, hsa-miR-199b-5p, hsa-miR-205-3p, hsa-miR-205-5p, hsa-miR-20a-5p, hsa-miR-20b-5p, hsa-miR-215-3p, hsa-miR-218-5p, hsa-miR-221-3p, hsa-miR-25-5p, hsa-miR-28-3p, hsa-miR-296-5p, hsa-miR-302a-3p, hsa-miR-302b-3p, hsa-miR-302c-3p, hsa-miR-302d-3p, hsa-miR-302e, hsa-miR-302f, hsa-miR-3065-3p, hsa-miR-30b-3p, hsa-miR-3132, hsa-miR-3134,
hsa-miR-3160-5p, hsa-miR-3175, hsa-miR-3180, hsa-miR-3180-3p, hsa-miR-3192-3p, hsa-miR-3192-5p, hsa-miR-3194-3p, hsa-miR-3196, hsa-miR-324-5p, hsa-miR-328-3p, hsa-miR-330-3p, hsa-miR-335-3p, hsa-miR-338-3p, hsa-miR-3613-3p, hsa-miR-3617-3p, hsa-miR-3671, hsa-miR-3689a-3p, hsa-miR-3689b-3p, hsa-miR-3689c, hsa-miR-372-3p, hsa-miR-373-3p, hsa-miR-377-5p, hsa-miR-383-3p, hsa-miR-3942-3p, hsa-miR-3978,
hsa-miR-4252, hsa-miR-4255, hsa-miR-4257, hsa-miR-4302, hsa-miR-4488, hsa-miR-4502, hsa-miR-4534, hsa-miR-4537, hsa-miR-455-3p, hsa-miR-4650-3p, hsa-miR-4663, hsa-miR-4668-5p, hsa-miR-4697-5p, hsa-miR-4701-3p, hsa-miR-4719, hsa-miR-4728-5p, hsa-miR-4731-5p, hsa-miR-4762-3p, hsa-miR-4767, hsa-miR-4779, hsa-miR-4787-5p, hsa-miR-4793-3p, hsa-miR-490-3p, hsa-miR-500b-3p, hsa-miR-508-5p,
hsa-miR-5089-5p, hsa-miR-5100, hsa-miR-512-3p, hsa-miR-513b-5p, hsa-miR-5189-3p, hsa-miR-519d-3p, hsa-miR-520a-3p, hsa-miR-520b-3p, hsa-miR-520c-3p, hsa-miR-520d-3p, hsa-miR-520e-3p, hsa-miR-520g-3p, hsa-miR-520h, hsa-miR-526b-3p, hsa-miR-542-3p, hsa-miR-548ac, hsa-miR-548az-5p, hsa-miR-548bb-3p, hsa-miR-548d-3p, hsa-miR-548h-3p, hsa-miR-548t-5p, hsa-miR-548z, hsa-miR-5589-5p, hsa-miR-5691, hsa-miR-5696,
hsa-miR-579-3p, hsa-miR-607, hsa-miR-6086, hsa-miR-619-5p, hsa-miR-628-5p, hsa-miR-6499-3p, hsa-miR-6499-5p, hsa-miR-6506-5p, hsa-miR-6512-3p, hsa-miR-6516-5p, hsa-miR-655-5p, hsa-miR-658, hsa-miR-661, hsa-miR-664b-3p, hsa-miR-665, hsa-miR-668-5p, hsa-miR-6720-5p, hsa-miR-6724-5p, hsa-miR-6731-5p, hsa-miR-6736-5p, hsa-miR-6742-3p, hsa-miR-6747-3p, hsa-miR-6755-5p, hsa-miR-6762-3p, hsa-miR-6771-3p,
hsa-miR-6773-3p, hsa-miR-6773-5p, hsa-miR-6776-5p, hsa-miR-6779-5p, hsa-miR-6780a-5p, hsa-miR-6785-5p, hsa-miR-6791-3p, hsa-miR-6799-5p, hsa-miR-6805-3p, hsa-miR-6807-5p, hsa-miR-6816-5p, hsa-miR-6829-3p, hsa-miR-6847-5p, hsa-miR-6849-3p, hsa-miR-6879-3p, hsa-miR-6883-5p, hsa-miR-6884-3p, hsa-miR-7106-5p, hsa-miR-7107-5p, hsa-miR-7109-3p, hsa-miR-7156-3p, hsa-miR-7160-5p, hsa-miR-7161-3p, hsa-miR-766-3p, hsa-miR-7703,
hsa-miR-7851-3p, hsa-miR-7853-5p, hsa-miR-8077, hsa-miR-8082, hsa-miR-8085, hsa-miR-875-3p, hsa-miR-877-3p, hsa-miR-93-5p
